Transcription factor: ZNF318 (zinc finger protein 318)
Species: Homo sapiens
Database: ChEA3 tissue library, urinary
Content: genes co-expressed with the factor in samples of this tissue

Co-expressed genes (300):
SPEN, PRPF8, NSD1, TRRAP, ZNF142, BCOR, KDM5C, BCORL1, GTF3C4, LATS1, SOCS7, ZBED4, PRRC2A, IGF2BP1, SMC1A, TICRR, HUWE1, ZBTB39, HCFC1, CHD8, SDK2, HASPIN, PRRC2B, ZCCHC14, MDC1,
FOXB1, TENT4A, RLIM, SP9, LRFN1, LINC02693, NPTX1, URB2, KLHL11, SCAF8, ESPL1, UBE2O, PPRC1, CDK12, CASKIN1, BAZ2A, SKI, ZNF507, EP400, RBAK, KDM3B, SLC35F1, DIDO1, PHF8, HEATR6,
GPATCH8, EIF4G3, SIMC1, CRKL, MED14, TLE3, ZZZ3, ADNP2, NKX2-4, ISL2, YY1, CNNM1, POLE, ZFP64, FOXG1, MKI67, SETD1A, RNF169, MAML1, HIC2, LSM11, ZNF646, TMEM170B, MAPK8IP2, CCP110,
RBM12B, TTLL4, GSE1, HRK, KMT2D, JMY, TOP3A, SIN3A, LMTK1, AARS2, ZC3H4, RABEP1, SLC30A10, LARP1, RBM12, FOXO3B, KMT2B, SBF1, NEMP1, TLX3, MSH6, KIF7, PAXIP1, ZNF592, ADAM11,
POLR3A, SF3B3, BRD1, MNX1, BSN, MSL1, GTF3C1, FOXI3, KIF1B, MED12, XPO5, ZNF473, BLM, FAXC, GEMIN4, ZNF282, BEND4, CNOT6, E2F2, CCNT1, ZKSCAN8, DROSHA, RPL4P5, SRCAP, TASOR2,
YLPM1, CCSAP, RP11-438J1.1, PFAS, ZNF536, RBM26, DHX34, CNOT1, INSM1, RAB39A, SRRM2, ZSCAN29, ZNF45, BRD2, AMH, GBF1, PARP1P1, SMIM13, JADE3, UBN1, JPH1, PLAGL2, PELP1, BAZ1B, CERS1,
DPYSL5, CDK5RAP2, POLR2A, EDC3, SETD1B, NCOA6, RP5-1107A17.2, RBM20, INCENP, SIX4, ZNF703, NTN3, IRS4, TRIM9, EEF1A1P30, ZMYM3, KPNB1, SETP14, ACVR2B, LLGL1, SENP3-EIF4A1, DOT1L, RBM15, MYBBP1A, DHX33,
HMGXB4, PPM1E, ZNF749, EN2, NKRF, AC093698.1, TCOF1, ZIC2, NFYA, TARBP1, TIMELESS, POU2F1, SMG8, ICE1, RP6-24A23.6, FIGNL1, RP11-261C10.7, PRR12, ZDBF2, ANAPC1, EXOC8, CENPF, GAPVD1, NCR3LG1, KLF12,
LONRF2, PURB, USP37, TAF5L, ACTMAP, PRRT4, XRCC3, MIEF1, CAD, EDRF1, FGD1, ZBTB34, ZBTB33, CREBBP, PKD1P6, LMTK2, RP11-227D13.2, ZNF317, ZXDA, USP9X, AC002069.5, RPL7AP11, NCAPD3, OCRL, KCTD15,
INTS7, ZFX, NOP56, APC, KCNC1, SEC16A, HMX1, GREB1L, TLX1, LIG3, SLC9A5, MED1, RBL1, TMEM131L, PPP4R3A, ZNF598, JPH3, CEP250, TCERG1, FOXO3, ATP1A3, TBPL2, PBRM1, SMCR8, PM20D2,
TNKS, CDON, FOXK1, TWNK, TTI1, CCDC117, AFDN, DHX8, WDR62, DNMT1, GATA4, RP11-424C20.2, EXOSC10, ADCY1, NBPF17P, RP11-83J16.1, USP22, ANKFY1, GNG13, ZFR, PCNX1, NUP98, VIRMA, BCLAF1, SLAIN1,
GCN1, CBX2, DCP2, QSER1, XRCC6P2, TUT4, HSP90AA2P, EXO1, ILF3, TONSL, TBX18, KBTBD6, CDK5R1, KCNB2, MAP3K4, PKNOX2, EEF1A1P8, SUPT6H, TAF5, PRKDC, BEND3, RP11-278L15.6, POLD1, CHML, HSPA8P8
